Organism: Homo sapiens
Source: DSigDB
Evidence: ChEMBL activity

Targets (1):
- NFE2L2 (NFE2 like bZIP transcription factor 2): Potency 11.6 nM

Compound: halcinonide
